Organism: Caenorhabditis elegans
Source: WormEnrichr library Anatomic Associations WormBase 2018
Set type: genes associated with an anatomical structure

Genes (118):
- egl-30 (Guanine nucleotide-binding protein subunit alpha)
- magu-4 (PDZ domain-containing protein)
- cog-1 (Homeobox domain-containing protein)
- R12E2.7 (uncharacterized protein)
- cht-3 (Chitinase-like protein C25A8.4)
- wts-1 (Serine/threonine-protein kinase WARTS homolog)
- cdf-1 (Cation diffusion facilitator family protein 1;Zinc transporter 1)
- grl-4 (Ground-like domain-containing protein)
- daf-12 (Nuclear hormone receptor HR3;Nuclear hormone receptor family member daf-12)
- nhr-67 (Nuclear hormone receptor family member nhr-67)
- tat-2 (Phospholipid-transporting ATPase)
- evl-20 (ADP-ribosylation factor-like protein 2)
- hda-1 (Histone deacetylase 1)
- let-60 (Ras protein let-60)
- vab-19 (ANK_REP_REGION domain-containing protein)
- alx-1 (Apoptosis-linked gene 2-interacting protein X 1)
- prmt-1 (Protein arginine N-methyltransferase 1)
- smp-2 (Sema domain-containing protein)
- swsn-4 (SWI/SNF chromatin remodeling complex core catalytic subunit swsn-4)
- itr-1 (Inositol 1,4,5-trisphosphate receptor itr-1)
- eff-1 (Protein kinase domain-containing protein)
- perm-5 (PERMeable eggshell)
- dre-1 (F-box domain-containing protein;F-box protein dre-1)
- npax-2 (Paired domain-containing protein)
- dab-1 (PID domain-containing protein)
- unc-53 (Adapter protein unc-53;Calponin-homology (CH) domain-containing protein)
- daf-6 (SSD domain-containing protein)
- bam-2 (Neurexin-related protein bam-2)
- nck-1 (NCK (Non-Catalytic region of tyrosine Kinase) adaptor protein family)
- vab-23 (C4H2-type domain-containing protein)
- ins-7 (Insulin-like peptide 7;putative insulin-like peptide beta-type 4)
- lin-3 (EGF-like domain-containing protein;Protein lin-3)
- grl-15 (Ground-like domain-containing protein)
- aff-1 (Cell fusion protein aff-1)
- rfl-1 (NEDD8-activating enzyme E1 catalytic subunit)
- eor-1 (C2H2-type domain-containing protein;Zinc finger protein)
- rabi-1 (GDP/GTP exchange factor Sec2 N-terminal domain-containing protein)
- lag-2 (Protein lag-2)
- nas-37 (Zinc metalloproteinase nas-37)
- fos-1 (Transcription factor fos-1)
- mab-10 (NAB transcription cofactor mab-10)
- pat-3 (Integrin beta pat-3)
- let-23 (Receptor tyrosine-protein kinase let-23;receptor protein-tyrosine kinase)
- zmp-1 (Matrix metalloproteinase-A)
- lin-12 (lin-12/Notch intracellular domain)
- sqv-7 (UDP-sugar transporter sqv-7)
- lin-11 (Protein lin-11)
- fntb-1 (Protein farnesyltransferase subunit beta)
- pop-1 (Protein pop-1)
- cdt-1 (CDT1 Geminin-binding domain-containing protein)
- ina-1 (Integrin alpha ina-1)
- baz-2 (Bromodomain adjacent to zinc finger domain protein 2)
- cdh-3 (Cadherin-3)
- lin-25 (Protein lin-25)
- apx-1 (Anterior pharynx in excess protein 1;Delta-like protein;EGF-like domain-containing protein)
- csk-1 (Serine-threonine/tyrosine-protein kinase catalytic domain-containing protein;Tyrosine-protein kinase csk-1)
- grl-31 (Ground-like domain-containing protein)
- let-653 (Protein let-653)
- smp-1 (Sema domain-containing protein;Semaphorin-1A)
- unc-31 (Calcium-dependent secretion activator)
- pax-3 (Paired box protein 3 homolog)
- rcan-1 (Calcipressin-like protein)
- best-13 (Bestrophin homolog 13)
- ptc-3 (Protein patched homolog 3)
- sax-7 (Fibronectin type-III domain-containing protein;Neuroglian)
- mig-2 (Ras-related C3 botulinum toxin substrate 1;Signal recognition particle protein)
- ceh-2 (Homeobox protein ceh-2)
- puf-8 (PUM-HD domain-containing protein)
- efn-4 (Ephrin-4)
- unc-32 (V-type proton ATPase 116 kDa subunit a 1)
- pdfr-1 (Calcitonin receptor-like protein 1)
- egl-13 (HMG box domain-containing protein;Transcription factor egl-13)
- dsl-1 (Delta-like protein dsl-1)
- egl-38 (Paired box protein 5 homolog)
- riok-1 (Serine/threonine-protein kinase RIO1)
- sur-2 (Mediator of RNA polymerase II transcription subunit 23)
- src-1 (Tyrosine protein-kinase src-1)
- par-3 (PDZ domain-containing protein;Partitioning defective protein 3)
- grd-5 (Ground-like domain-containing protein)
- gpb-1 (Guanine nucleotide-binding protein subunit beta-1;WD_REPEATS_REGION domain-containing protein)
- mrp-1 (ABC-type glutathione-S-conjugate transporter)
- nid-1 (Nidogen)
- ins-4 (putative insulin-like peptide beta-type 1)
- cdt-2 (WD_REPEATS_REGION domain-containing protein)
- unc-129 (BMP-like protein unc-129)
- lin-36 (Protein lin-36)
- egl-17 (uncharacterized protein)
- unc-44 (AO66 ankyrin;Ankyrin-2;Trans-sialidase;UNC-44;ZU5 domain-containing protein)
- W05B10.4 (Ras-associating domain-containing protein)
- clh-1 (CBS domain-containing protein)
- pax-2 (Paired box protein 2 homolog)
- sca-1 (Calcium-transporting ATPase)
- swsn-1 (SANT domain-containing protein;SWI/SNF complex subunit SMARCC2;SWIRM-assoc_1 domain-containing protein)
- let-413 (PDZ domain-containing protein;Protein Scribble homolog let-413)
- nhx-5 (Sodium/hydrogen exchanger)
- grl-10 (Ground-like domain-containing protein)
- nhr-25 (Nuclear hormone receptor family member nhr-25)
- tln-1 (FERM domain-containing protein;I/LWEQ domain-containing protein;Talin central domain-containing protein)
- mab-20 (Semaphorin-2A)
- dpy-31 (Zinc metalloproteinase dpy-31)
- egl-18 (Putative transcription factor egl-18)
- plx-1 (Sema domain-containing protein)
- tat-3 (Phospholipid-transporting ATPase)
- grd-12 (Ground-like domain-containing protein)
- unc-73 (CRAL-TRIO domain-containing protein;DH domain-containing protein;Rho guanine nucleotide exchange factor 26;Triple functional domain protein)
- snf-3 (Sodium- and chloride-dependent betaine transporter)
- B0034.1 (Glycine rich superfamily member)
- dhs-31 (C-factor)
- sqv-1 (UDP-glucuronate decarboxylase)
- vang-1 (Vang-like protein)
- grl-25 (GRound-Like (grd related))
- F44B9.5 (Lipid droplet-regulating VLDL assembly factor AUP1 homolog)
- pepm-1 (Aminopeptidase N-like N-terminal domain-containing protein)
- sel-2 (Putative neurobeachin homolog)
- eor-2 (EOR-2)
- mab-5 (Homeobox protein mab-5)
- egl-26 (Egg-laying defective protein 26)
- sqv-4 (UDP-glucose 6-dehydrogenase)

Gene set: vulval cell(WBbt:0007831)
